Organism: Gallus gallus
Source: Gene Ontology annotations
Aspect: cellular component
Evidence codes: IEA electronic annotation

Genes annotated directly (1):
- RYR2: part of, IEA

GO term: ryanodine receptor complex
A voltage-gated calcium-release channel complex of the sarcoplasmic or endoplasmic reticulum. It plays an important role in the excitation-contraction (E-C) coupling of muscle cells. RyR comprises a family of ryanodine receptors, widely expressed throughout the animal kingdom.
Identifier: GO:1990425
Parent terms: is a voltage-gated calcium channel complex; is a endoplasmic reticulum protein-containing complex; part of sarcoplasmic reticulum membrane
